mucormycosis
Caenorhabditis elegans, Alliance of Genome Resources disease annotations

An opportunistic mycosis that results in fungal infection located in sinuses, located in brain, or located in lungs of immunocompromised people, has material basis in Mucorales molds.

Identifier: DOID:8485
Synonyms: disseminated mucormycosis; mucormycoses
Parent terms: is a opportunistic mycosis; is a Zygomycosis
Evidence codes: IEA electronic annotation

Associated genes (2):
- glb-14 (Globin domain-containing protein): implicated via orthology, IEA based on HBB (Hsa)
- glb-34 (Globin domain-containing protein): implicated via orthology, IEA based on HBB (Hsa)
